Organism: Rattus norvegicus
Source: miEAA, GO Annotations indirect mature

microRNAs (1):
rno-miR-30a-5p

microRNA set: low-density lipoprotein particle remodeling (GO:0034374)
